Organism: Homo sapiens
Source: ChEA3, ARCHS4 co-expression library
Content: the 300 genes whose expression follows the factor's most closely across public RNA-seq samples

Co-expressed genes (300):
SMG1, SMG1P1, MACF1, UBR4, WDFY3, AFF4, CFLAR, SMG1P3, BIRC6, VPS13D, KMT2C, KMT2D, WNK1, LPP, UTRN, KIAA1328, ARHGEF12, USP34, RPAP2, SFT2D2, BLOC1S6, NUFIP2, TRIP12, FRK, NF1,
ATP9B, HECTD4, HUWE1, BLTP1, AFF1, AHNAK, MED13, SRRM2, EP300, MED13L, TAOK1, DDX17, VPS13B, PCNX1, PEAK1, REL, RNF169, ELK4, MIPOL1, DGKH, FSIP2, B4GALNT2, LNPEP, SULT1B1, NEDD4,
SPTBN1, VPS13C, KYNU, VPS13A, ASH1L, BMPR2, DST, UBR5, TRIO, ZC3H11A, MORC4, SZT2, NR2C2, GOLGB1, KMT2A, CHD2, ROCK2, HIVEP2, WDR26, SYNE2, DICER1, ASTN2, WDPCP, FNDC3B, TRRAP,
LRBA, STRN, TIGD1, AKAP13, TMEM45A, HERC1, ASXL2, CLIP1, ERBIN, DMXL1, TJP1, TAF1, SYNE1, ADAM32, SP1, ABCC2, NHP2, MON2, NDUFB11, AHR, SETD5, MTRNR2L1, ZBTB37, CREBBP, NDUFA13,
SRCAP, COX4I1, SLK, CDK12, COX8A, TMEM131, DNAJC10, REV3L, RNF213, ATP5MC2, IL6ST, HIVEP1, ATP11B, COX6B1, PIK3C2A, AAK1, ANAPC11, COBLL1, PURB, MYCBP2, SECISBP2L, INTU, DOCK9, PRRC2C, MYSM1,
USP53, AKAP11, HECTD1, TIMM13, ARFGEF2, CFAP54, RALGAPA1, OGT, TANC2, RBM33, HINT1, MTRNR2L8, TRMT112, ITPRID2, ATP5PO, SNRPD2, TMEM212, SNRPC, ATXN3, LSM4, YLPM1, ODF2L, MPV17L, UBN2, FAU,
COX6A1, GSK3B, MTUS1, ADAMTSL3, ANKRD17, PFN1P2, HELZ, BANF1, NDUFS5, NDUFA11, MTRNR2L6, KDM7A, DYNC1H1, IGF2R, FAT1, NOTCH2, ELOB, ATXN1, SPAG9, TET2, SLMAP, ARID1B, USP24, RGPD6, SNRPB,
TRPM7, HERC2, SERF2, UBL5, CUTA, WASH5P, SPEN, PHC3, KAT6A, CCDC125, PTPRM, HLA-DQA1, LIMD1, RREB1, EPG5, USF3, BRWD3, ATG2B, MAML2, RANBP2, RPL18, AURKAIP1, NOTCH2NLA, FOSL2, ALMS1,
MPRIP, UBR3, SLC38A2, ROMO1, FLRT2, ATM, IQGAP1, FAM228B, CNTNAP3B, ASAP1, NCOA2, RPL15, RIC1, NIPBL, RPL29, CTNND1, RPS15, PDE4D, RBMS2, PSMA7, COX7A2, MICAL3, FRYL, SF3B5, LSM7,
AP2S1, KDM6B, MT-ND5, COX5B, RPL8, NSD1, CHCHD2, RPS14, MDH2, TEAD1, RPS5, RPL36, NDUFAB1, ARHGAP21, TCF20, SUPT6H, HOOK3, ARHGAP32, TBX3, ZNF37A, KANSL1, NDUFB8, BDP1, COXFA4, PARK7,
LAMTOR4, SPG11, NDUFA2, KCNB1, RAN, KIF13A, PSMD8, SNU13, POLR2J3, PSMC3, UQCR11, CREB3L2, MGA, PSMB7, AGFG1, KDM2A, SETX, GABRE, UQCRC1, UGGT1, HSD17B10, CFL1, MAP3K2, CLN5, ZNF609,
LENG8, ATP5MG, SHPRH, BOD1L1, ATP2B4, CNOT1, LSM2, PTPN14, MRPL51, PSME4, STOML2, EDF1, TANC1, PSMB1, SH3PXD2A, SETD2, BLOC1S1, MYO9A, CEMIP2, ANO6, ATP5MF, NPIPB5, SMAD3, TACC1, HIPK2

Transcription factor: NFAT5 (nuclear factor of activated T cells 5)
